# Intraoperative Complications

Organism: Homo sapiens
Source: Harmonizome dataset CTD Gene-Disease Associations
Set type: disease
Association: gene-disease associations by manual literature curation
Measurement: association by literature curation

Genes (22):
FOS, REN, TNF, CASP3, BCL2, NPPB, EDN1, AGT, MMP2, SLC22A2, CCL2, CALCA, RELA, MMP9, MAPK3, TGFB1, IL6, NPPA, CAT, NOS2, BAX, AVP

Link: http://ctdbase.org/detail.go?type=disease&acc=MESH:D007431
